Kinase: CDK15 (cyclin dependent kinase 15)
Species: Homo sapiens
Database: KEA3, ARCHS4.coexp library
Content: genes co-expressed with the kinase across public RNA-seq samples

Co-expressed genes (300):
ABCC6, ADAMTS2, ADAMTS6, ADAMTSL1, ADRB3, AMPD3, ANAPC10P1, ANKLE1, ANXA2, ARL10, ARMC9, ARSJ, ASB5, ASTN2, AXL, BAG6, BASP1P1, BEGAIN, BEST1, BMF, BNC2, C1GALT1C1, C1QTNF1, CACNB1, CALD1,
CALHM5, CALU, CAV1, CAVIN1, CCBE1, CCDC122, CCDC169, CCDC80, CCN5, CD180, CD248, CD69, CDC42EP3, CDH26, CDH8, CFAP69, CHRM2, CHRNB1, CKAP4, CLC, CLDN12, CLIC4, CLMP, CMA1, CMIP,
COL1A1, COL6A3, CPA3, CREB3L1, CRIM1, CSDC2, CYCSP32, CYLC2, CYP4V2, DAB2, DCAKD, DCLRE1C, DDR2, DGKA, DGKB, DLC1, DRC5, DRC7, DSEL, EEF1GP7, EFEMP2, EFHC1, EHD2, EMC2, EXOC3L4,
EXT1, FAM114A1, FAM120C, FAM167A, FAM169BP, FAM170A, FAM180B, FAM228B, FAM27D1, FAM27E2, FBN1, FBXL2, FBXO15, FER, FGF5, FHL2, FKBP9, FLT1, FMO6P, FN1, FOXI2, FOXL2NB, FRMD6, FSTL1, FUT5,
GABRB2, GABRE, GADL1, GALNT5, GAS6, GCSAML, GLP1R, GOLGA2P11, GPM6BP3, GPRASP1, GPX6, GPX8, GREM1, HAUS6P1, HDC, HERC4, HOXB2, HPGDS, HTN1, IFT88, IGFN1, IKBIP, IL5RA, INKA2, INTU,
ITGB1, ITGBL1, KASH5, KCNJ5, KCNK10, KDELR3, KIT, KLF2P4, KLHL32, KRABD1, KRT19P3, KRTAP10-10, KRTAP2-5P, LASP1NB, LATS2, LGALS1, LHFPL5, LHFPL6, LMO7, LOX, LOXL1, LOXL2, LRFN1, LRIT2, LRRC17,
LRRC74B, LRRC77P, LY6G6E, MACC1, MAPK10, MARCHF3, MARCHF4, MAS1, MAS1L, MATCAP2, MC2R, MDGA2, MED13P1, MICAL2, MIPOL1, MRPS21P9, MS4A2, MSRB3, MTAP, MTCYBP13, MTCYBP15, MXRA8, MYF5, MYLK, NAV3,
NBPF9, NHSL2, NLRP11, NMRK1, NOC2LP2, NPAP1P4, NR1H5P, NR2E1, NT5E, NTRK1, NUP98, OLA1P3, OR10V1, OR10Y1P, OR11A1, OR1I1, OR2AT2P, OR4G11P, OR4S1, OR5BL1P, OR5BN2P, OXTR, P3H1, PALM2AKAP2, PARVA,
PBX1, PDGFC, PDZPH1P, PHEX, PIK3C3, PKNOX1, PLA2G7, POFUT3, POM121L10P, PPFIBP2, PPIC, PPP1R1C, PRDM11, PRDM6, PRLH, PRSS29P, PTPN14, PTRH1, PUS10, RBM46, RBMS2, RBMS3, RD3, RFX2, RGR,
RGS13, RGS9BP, RPF2P2, RPL23AP35, RPL23AP66, RPL9P16, RPS6KL1, RUNDC3B, SCUBE3, SEPTIN11, SHANK1, SHISAL2A, SIX1, SLC18A2, SLC2A11, SMAGP, SMC5, SMCO4, SNAI2, SPANXN2, SPATA2P1, SPATA6, SSX13P, SSX2, SSX2B,
SSX2IP, SSX5, SSX7, STAG3L3, SYT2, SYTL4, TAC4, TBC1D32, TFAP4, TGFB1I1, THAP12P9, TMEM105, TMEM178B, TMEM212, TMF1P1, TNFRSF11B, TNFRSF13C, TPM4, TPSAB1, TPSB2, TPSD1, TRAM2, TRAV28, TRDMT1, TREML2,
TRHDE, TRIM55, TTC7B, UGT1A7, USP17L14P, USP17L18, USP17L24, USP17L25, USP17L26, USP17L27, USP17L28, USP17L29, USP17L30, USP17L5, USP9YP17, VEGFC, VPS36, WNT5A, WNT5B, WNT9A, XRN1, ZFP1, ZNF175, ZNF573, ZNF793
